volume-sensitive anion channel activity
Mus musculus, Gene Ontology annotations

Enables the transmembrane transfer of a monoatomic anion by a volume-sensitive channel. A volume-sensitive channel is a channel that responds to changes in the volume of a cell.

Identifier: GO:0005225
Parent terms: is a monoatomic anion channel activity
Child terms with annotated genes: volume-sensitive chloride channel activity (4)
Aspect: molecular function
Evidence codes: IBA biological aspect of ancestor; IDA direct assay; IEA electronic annotation; IMP mutant phenotype; ISO sequence orthology; ISS sequence or structural similarity

Genes annotated directly (5):
- Lrrc8a (leucine rich repeat containing 8A VRAC subunit A): enables, IDA PMID:29769723; IMP PMID:29773801; IDA PMID:30135305; IBA; 2 more
- Lrrc8b (leucine rich repeat containing 8 family, member B): contributes to, ISS; IEA; ISO | enables, IBA
- Lrrc8c (leucine rich repeat containing 8 family, member C): contributes to, IMP PMID:29769723; ISO; IEA | enables, ISS; IEA; ISO
- Lrrc8d (leucine rich repeat containing 8D): contributes to, ISO | enables, IMP PMID:29773801; IBA; IEA; ISO
- Lrrc8e (leucine rich repeat containing 8 family, member E): contributes to, ISS; ISO | enables, IBA; IEA; ISO

Shown not to apply (1):
- Ttyh2 (tweety family member 2)

Further genes annotated to more specific terms (4):
- Clcn2 (chloride channel, voltage-sensitive 2)
- Ttyh1 (tweety family member 1)
- Ttyh2 (tweety family member 2)
- Ttyh3 (tweety family member 3)
